Organism: Homo sapiens
Source: Human Phenotype Ontology gene annotations

Genes with this phenotype in their diseases (1):
- ZFHX3 (zinc finger homeobox 3): idiopathic generalized epilepsy 20 (OMIM:621500, 2/2)

Phenotype: EEG with occipital sharp slow waves
EEG with sharp slow waves in the occipital region. Sharp slow waves are focal sharp transient waves of a duration between 80 and 200 msec followed by a slow wave.
Identifier: HP:0011287
Parent terms: is a EEG with focal sharp slow waves; is a EEG with occipital epileptiform discharges
